# cell proliferation involved in compound eye morphogenesis

Organism: Danio rerio
Source: ZFIN single-gene phenotypes, by affected structure or process
Aspect: biological process

The multiplication or reproduction of cells, resulting in the expansion of a cell population that contributes to compound eye morphogenesis.

Genes whose perturbation gives this phenotype (2):
- mmp14a (matrix metallopeptidase 14a (membrane-inserted)): (increased occurrence) WT + MO4-mmp14a + MO5-tp53 ZDB-PUB-130125-14
- ptch1 (patched 1): (increased occurrence) ptch1<tj222/tj222> (AB) ZDB-PUB-111027-21

Identifier: GO:0035736
Parent terms: is a cell population proliferation; part of compound eye morphogenesis
